MAN1A1 (Homo sapiens): relations recorded in curated interaction databases

MAN1A1 interacts with BPNT2 (BioGRID) [PMID 33961781]; CBLN4 (BioGRID) [PMID 33961781]; CCPG1 (BioGRID) [PMID 33961781]; CD1B (IntAct/BioGRID) [PMID 28514442]; CDCP1 (IntAct/BioGRID) [PMID 28514442, 33961781]; CEACAM8 (BioGRID) [PMID 33961781]; CFTR (IntAct) [PMID 35156780]; CHST8 (BioGRID) [PMID 33961781]; CHSY3 (BioGRID) [PMID 33961781]; CLDND1 (IntAct/BioGRID) [PMID 26186194, 28514442, 33961781]; CLEC12B (BioGRID) [PMID 33961781]; CLU (IntAct/BioGRID) [PMID 28514442, 33961781]; CNTNAP3 (BioGRID) [PMID 33961781]; DKKL1 (BioGRID) [PMID 33961781]; EPHA2 (BioGRID) [PMID 33961781]; EPO (BioGRID) [PMID 33961781]; FAM241A (BioGRID) [PMID 33961781]; FGF4 (BioGRID) [PMID 33961781]; GAS6 (BioGRID) [PMID 33961781]; GINM1 (IntAct/BioGRID) [PMID 26186194, 28514442, 33961781]; GORASP2 (BioGRID) [PMID 35271311]; GPC4 (BioGRID) [PMID 33961781]; HLA-DQB1 (BioGRID) [PMID 33961781]; HLA-DRA (BioGRID) [PMID 33961781]; HPN (BioGRID) [PMID 33961781].
MAN1A1 interacts with IFNE (BioGRID) [PMID 33961781]; IGDCC4 (BioGRID) [PMID 33961781]; IL31 (BioGRID) [PMID 33961781]; ITGA7 (BioGRID) [PMID 33961781]; LMBR1L (BioGRID) [PMID 31073040]; LRRC24 (BioGRID) [PMID 33961781]; MFSD4A (BioGRID) [PMID 33961781]; MGAT2 (BioGRID) [PMID 33961781]; MMP10 (IntAct/BioGRID) [PMID 28514442, 33961781]; NLGN2 (BioGRID) [PMID 33961781]; NMU (BioGRID) [PMID 33961781]; NRSN1 (BioGRID) [PMID 33961781]; OCLN (IntAct/BioGRID) [PMID 28514442]; P3H1 (BioGRID) [PMID 33961781]; PDGFRA (BioGRID) [PMID 33961781]; PLAUR (IntAct/BioGRID) [PMID 26186194, 28514442, 33961781]; PLOD2 (BioGRID) [PMID 33961781]; POMK (IntAct/BioGRID) [PMID 32707033]; RLN1 (BioGRID) [PMID 33961781]; RNF4 (BioGRID) [PMID 29180619]; SH3BP5 (IntAct) [PMID 31413325]; ST14 (BioGRID) [PMID 33961781]; TGOLN2 (BioGRID) [PMID 35696571]; TMED10 (BioGRID) [PMID 35271311]; TMED2 (BioGRID) [PMID 35271311].
MAN1A1 interacts with TMEM106A (BioGRID) [PMID 33961781]; TMEM30B (IntAct/BioGRID) [PMID 28514442, 33961781]; TMEM59 (BioGRID) [PMID 33961781]; TMPRSS13 (BioGRID) [PMID 33961781]; TRAV20 (BioGRID) [PMID 33961781]; TRIM67 (BioGRID) [PMID 36215168]; UST (IntAct/BioGRID) [PMID 28514442, 33961781]; VIRMA (BioGRID) [PMID 29507755].